Lung
Homo sapiens, Enrichr library Human Gene Atlas

Set type: genes expressed above or below average in a tissue or tissue sample
Resource: http://biogps.org/downloads/

Genes (299):
RABAC1, SMAD6, RRAS, CISH, ARAP3, LTBR, CRTAC1, DKFZP547L112, RBPMS, DUOX1, TBC1D2, AOC3, ENG, SFTPD, CSPG4, VIPR1, CCL18, PTPRB, LRRC32, CLDN18, MMRN2, GJA4, PMM1, RAMP3, WDFY3,
CHIA, NUDT16, PARC, TRIO, OGFOD3, TACC2, SLC38A7, LURAP1L, DLC1, TPSAB1, ATOH8, FMO2, CLDN5, FAM193A, GPX1, DISP3, DOCK6, TNS1, CLIC5, SPIN1, HPCAL1, EHD4, PLXNA2, NEDD9, N4BP1,
NKX2-1, CEACAM6, FCN3, MVP, CRIP1, LGALS3BP, AGER, SLC27A3, HLA-DQB1, GNA11, OVOL2, MARCO, MSR1, SPTBN1, ARRDC2, FZD2, SLCO2A1, SLC12A4, WWC3, CAPS, DLL1, JUN, SPSB2, CXCL16, HLA-DRB6,
MYLIP, YIPF3, LOC729580, VSIG2, FARP1, TCF21, ETV5, UPK3B, PDLIM2, SOX7, LAMB2, DEPP1, LOC152195, LTC4S, KCNS3, MSLN, CARD10, TMEM187, SLC34A2, ZZEF1, COXFA4L2, TBX2, MFAP4, C1orf116, BHLHE40,
GGTLC1, SASH1, SLC16A5, ALOX5, SLAMF8, SLIT3, FBP1, MUC1, KANK3, PELO, PNPLA6, GAA, PPP1R3D, ZFAND3, LRRTM3, GPRC5A, ZBTB16, MAP3K6, BGN, KAT6B, CEBPD, SCGB1A1, NR1H2, LRP5, TMEM125,
VWF, PDLIM1, GALNT18, COL4A6, ADAMTS8, COL6A2, SUGP1, C8ORF60, SFTPB, SP2, CST6, HEY1, CABP7, NCOR2, CTSD, DESI2, TCF7L1, IRX5, THBD, LOC387758, ETS2, PLA2G10, EFNA1, KLF9, APH1A,
ABCA3, CYP4B1, AAR2, ADAM15, MIER2, CYGB, IRX3, TPSB2, STXBP6, TPRA1, BBLN, IFI27, VSIG4, HYAL2, UBE2J2, EDN1, MLPH, AKAP13, SLC19A1, RASIP1, ITLN1, LY6E, CAVIN3, EPAS1, CTSH,
WDR72, COX4I2, SCNN1A, PMS2P11, RPS6KA2, FLOT1, GCHFR, BRI3, EMP2, AIP, KCTD14, FOXF1, MGC35295, GPR4, MMP28, RIPK4, CYB5A, MACROH2A1, SFTPC, FOLR1, GSN, PGC, AVPI1, MEGF6, SLC15A3,
GPN2, PACSIN2, MCAT, ADCY9, ARRB1, GRK5, LTBP2, PPP1R14A, ANKS1A, CACNA2D2, TNFRSF1A, WDR25, RGCC, LOC440836, MUC5AC, PAK4, SOX17, G6PC3, IFI6, ESS2, GAS6, NKD2, LAMP3, PRELP, TSPAN4,
MCOLN1, PIM3, TEK, BAD, SLCO4A1, CAVIN1, RASD1, OR52H1, GADD45B, TSC22D3, RHBDL3, CRB3, ACVRL1, OR7E47P, IGFBPL1, TMEM100, DDRGK1, HDGF2, CYP1A1, TIE1, MGLL, RAMP2, GPER1, GRN, C1QC,
STAT3, RPP25, PCDH12, LTBP4, SCNN1B, SFTPA2, RPL13P5, CMTM8, A2M, DDIT4, CDH5, LGMN, BTG2, VEGFD, RHOBTB2, EFNB2, PXMP4, TMEM74B, NPR1, GPR158, NAA60, CA4, MYH9, TNS2, TLCD5,
C1QB, IL15RA, AKT1, IGF2R, ACP5, S100A10, GGT1, C1QA, P2RX4, LMCD1, VAMP5, ABCG1, MCEMP1, NXN, DUSP1, TMEM204, SLIT2, RAB14, BLTP3A, HIGD1B, TMEM115, WFS1, AQP1, CLEC3B
